vascular associated smooth muscle cell development
Macaca mulatta, Gene Ontology annotations

The process aimed at the progression of a vascular smooth muscle cell over time, from initial commitment of the cell to a specific fate, to the fully functional differentiated cell. A vascular smooth muscle cell is a non-striated, elongated, spindle-shaped cell found lining the blood vessels.

Identifier: GO:0097084
Synonyms: vascular smooth muscle cell development
Parent terms: is a muscle cell development; part of vascular associated smooth muscle cell differentiation
Child terms with annotated genes: cardiac vascular smooth muscle cell development (1)
Aspect: biological process
Evidence codes: IEA electronic annotation; ISS sequence or structural similarity

Genes annotated directly (1):
- RAMP2 (receptor activity modifying protein 2): involved in, ISS

Genes annotated directly: involved in, IEA (5):
- ENG (endoglin)
- HES1 (hes family bHLH transcription factor 1)
- EFEMP2 (EGF containing fibulin extracellular matrix protein 2)
- HEY2 (hes related family bHLH transcription factor with YRPW motif 2)
- EDNRA (endothelin receptor type A)

Further genes annotated to more specific terms (1):
NOTCH1
